GO term: cellular stress response to acid chemical
Species: Canis lupus familiaris
Database: Gene Ontology annotations
Description: Any process that results in a change in state or activity of a cell (in terms of movement, secretion, enzyme production, gene expression, etc.) as a result of a disturbance in cellular homeostasis caused by the chemical structure of the anion portion of a dissociated acid (rather than the acid acting as a proton donor). The acid chemical may be in gaseous, liquid or solid form.
Identifier: GO:0097533
Parent terms: is a stress response to acid chemical; part of cellular response to stress; part of cellular response to acid chemical
Aspect: biological process
Evidence codes: IEA electronic annotation

Genes annotated directly (1):
- KLF2 (KLF transcription factor 2): involved in, IEA
